flavin reductase (NADH) activity
Aspergillus nidulans FGSC A4, Gene Ontology annotations

Catalysis of the reaction: a reduced flavin + NAD+ = an oxidized flavin + 2 H+ + NADH.

Identifier: GO:0036382
Parent terms: is a oxidoreductase activity, acting on the CH-NH group of donors, NAD or NADP as acceptor
Aspect: molecular function
Evidence codes: IBA biological aspect of ancestor

Genes annotated directly (1):
- ANIA_03596 (flavin reductase family protein): enables, IBA
